CREMASTRINE
Homo sapiens, Probes & Drugs

Targets (4):
- CHRM3 (cholinergic receptor muscarinic 3): cellular pActivity 6.9
- CHRM5 (cholinergic receptor muscarinic 5): cellular pActivity 5.91
- CHRM4 (cholinergic receptor muscarinic 4): cellular pActivity 6.3
- CHRM1 (cholinergic receptor muscarinic 1): cellular pActivity 6.3
